Module: putative targets of PAX3 (M89.0)
Species: Homo sapiens
Database: Blood transcription modules (Li and others, 2014)

Genes (16):
- CD83 (CD83 molecule)
- CDKN1A (cyclin dependent kinase inhibitor 1A)
- CXCL2 (C-X-C motif chemokine ligand 2)
- CXCL8 (C-X-C motif chemokine ligand 8)
- DUSP2 (dual specificity phosphatase 2)
- EGR1 (early growth response 1)
- EGR2 (early growth response 2)
- EGR3 (early growth response 3)
- G0S2 (G0/G1 switch 2)
- GEM (GTP binding protein overexpressed in skeletal muscle)
- HBEGF (heparin binding EGF like growth factor)
- MAFF (MAF bZIP transcription factor F)
- NR4A1 (nuclear receptor subfamily 4 group A member 1)
- NR4A2 (nuclear receptor subfamily 4 group A member 2)
- PLK2 (polo like kinase 2)
- SIK1 (salt inducible kinase 1)
